Gene list: negative regulation of macromolecule metabolic process (GO:0010605)
Species: Danio rerio
Database: FishEnrichr library GO Biological Process 2018
Set type: genes annotated to a Gene Ontology biological process

Genes (11):
- rest (RE1-silencing transcription factor)
- prmt6 (protein arginine methyltransferase 6)
- gata1a (GATA binding protein 1a)
- yap1 (Yes1 associated transcriptional regulator)
- lin28ab (lin-28 RNA binding posttranscriptional regulator Ab)
- stc1l (stanniocalcin 1, like)
- smcr8b (Smith-Magenis syndrome chromosome region, candidate 8b)
- foxd3 (forkhead box D3)
- klf17 (KLF transcription factor 17)
- prdm1a (PR domain containing 1a, with ZNF domain)
- ascl1a (achaete-scute family bHLH transcription factor 1a)
